tRNA N2-guanine methylation
Gallus gallus, Gene Ontology annotations

The process whereby a guanine in a tRNA is methylated at the N2 position of guanine.

Identifier: GO:0002940
Parent terms: is a tRNA methylation
Aspect: biological process
Evidence codes: IEA electronic annotation

Genes annotated directly (1):
- TRMT1L (tRNA methyltransferase 1 like): involved in, IEA
